# neuroendocrine tumor

Organism: Homo sapiens
Source: Alliance of Genome Resources disease annotations
Evidence codes: IEP expression pattern; IMP mutant phenotype

An endocrine gland cancer that has material basis in neuroendocrine cells.

Associated genes (2):
- CALR (calreticulin): implicated, IMP PMID:16293970
- DAXX (death domain associated protein): marker, IEP PMID:23954140

Further genes annotated to more specific terms (67):
ACVR1B, APOA1, APOC3, ATM, ATRX, AXIN2, BCL2, BTC, CCND1, CD68, CDK4, CDK6, CDKN1B, CHRNA3, CHRNA5, CHRNA9, CHRNB4, CSF1R, CYP24A1, DMD, DNMT3B, E2F1, EEF2, ENO2, ERRFI1,
FAT1, FGFR3, FOXA1, GRP, HBB, HSPA1B, IGF1R, ITGB1, KDM6A, KMT2D, LAMA3, LAMB3, LAMC2, MAX, MEN1, MET, MGMT, MTHFR, MTOR, MUC3A, PBRM1, PCSK1, PGF, PIK3R1, PMP22,
PRLR, PTK2, RAD52, RARB, RET, RICTOR, SERPINA10, SKP2, SLC2A2, SLIT2, SPA17, SSTR4, SYT13, TGFBR2, TP73, TRPA1, XPO5

Identifier: DOID:169
Synonyms: neuroendocrine neoplasm; neuroendocrine tumors
Parent terms: is a endocrine gland cancer; is a neuroectodermal tumor
Child terms with annotated genes: small intestine carcinoid neuroendocrine tumor (8); islet cell tumor (13); neuroendocrine carcinoma (48); intestinal neuroendocrine benign tumor (1); gastrinoma (5)
